Organism: Homo sapiens
Source: TransmiR v3, ChIP-seq

Level 1: binding at a predicted promoter (330):
hsa-mir-634, hsa-mir-3127, hsa-mir-3180-3, hsa-mir-12127, hsa-mir-6889, hsa-mir-1303, hsa-mir-3180-4, hsa-mir-4492, hsa-mir-1243, hsa-mir-4665, hsa-mir-10399, hsa-mir-503, hsa-mir-6880, hsa-mir-6742, hsa-mir-3671, hsa-mir-10396a, hsa-mir-1302-10, hsa-mir-5191, hsa-mir-548v, hsa-mir-6770-2, hsa-mir-28, hsa-mir-7152, hsa-mir-6764, hsa-mir-4713, hsa-mir-661,
hsa-mir-613, hsa-mir-1179, hsa-mir-548f-3, hsa-mir-152, hsa-mir-4757, hsa-mir-4480, hsa-mir-6720, hsa-mir-4477a, hsa-mir-3200, hsa-mir-4712, hsa-mir-3139, hsa-mir-199b, hsa-mir-4716, hsa-mir-604, hsa-mir-657, hsa-mir-615, hsa-mir-3908, hsa-mir-4797, hsa-mir-12116, hsa-mir-197, hsa-mir-1225, hsa-mir-640, hsa-mir-6796, hsa-mir-9851, hsa-mir-3196,
hsa-mir-3928, hsa-mir-3648-1, hsa-mir-548c, hsa-mir-4746, hsa-mir-5787, hsa-mir-4701, hsa-mir-3650, hsa-mir-617, hsa-mir-1234, hsa-mir-5693, hsa-mir-7112, hsa-mir-4304, hsa-mir-1272, hsa-mir-4655, hsa-mir-3913-2, hsa-mir-98, hsa-mir-7703, hsa-mir-670, hsa-mir-4509-3, hsa-mir-1224, hsa-mir-27b, hsa-mir-3180-1, hsa-mir-3190, hsa-mir-711, hsa-mir-3661,
hsa-mir-4731, hsa-mir-6744, hsa-mir-6716, hsa-mir-4638, hsa-mir-3132, hsa-mir-6765, hsa-mir-1200, hsa-mir-3679, hsa-mir-574, hsa-mir-1260b, hsa-mir-4796, hsa-mir-7973-2, hsa-mir-10393, hsa-mir-3065, hsa-mir-30b, hsa-mir-6131, hsa-mir-219a-1, hsa-let-7b, hsa-mir-7-2, hsa-mir-4758, hsa-mir-4505, hsa-mir-9899, hsa-mir-3907, hsa-mir-1184-1, hsa-mir-4728,
hsa-mir-34a, hsa-mir-4508, hsa-mir-6726, hsa-mir-429, hsa-mir-10398, hsa-mir-6080, hsa-mir-1205, hsa-mir-4520-2, hsa-mir-200a, hsa-mir-3180-2, hsa-mir-8082, hsa-mir-548t, hsa-mir-5703, hsa-mir-1915, hsa-mir-6724-1, hsa-mir-6756, hsa-mir-12132, hsa-mir-1183, hsa-mir-346, hsa-mir-4737, hsa-mir-4669, hsa-mir-5696, hsa-mir-3913-1, hsa-mir-30d, hsa-mir-5692c-2,
hsa-mir-4497, hsa-mir-12135, hsa-mir-3197, hsa-mir-6511a-2, hsa-mir-505, hsa-mir-3189, hsa-mir-9898, hsa-mir-10394, hsa-mir-6883, hsa-mir-335, hsa-mir-338, hsa-mir-6885, hsa-let-7a-2, hsa-mir-23b, hsa-mir-3619, hsa-mir-301a, hsa-mir-5194, hsa-mir-4753, hsa-mir-4794, hsa-mir-4763, hsa-mir-4486, hsa-mir-582, hsa-mir-1289-2, hsa-mir-1184-3, hsa-mir-3649,
hsa-mir-4322, hsa-mir-3124, hsa-mir-3134, hsa-mir-6798, hsa-mir-100, hsa-mir-10526, hsa-mir-6757, hsa-mir-4697, hsa-mir-101-1, hsa-mir-3666, hsa-mir-1302-9, hsa-mir-6823, hsa-mir-12119, hsa-mir-26a-2, hsa-mir-3143, hsa-mir-5688, hsa-mir-1843, hsa-mir-568, hsa-mir-718, hsa-mir-9718, hsa-let-7a-3, hsa-mir-1302-5, hsa-mir-10392, hsa-mir-3622b, hsa-mir-6788,
hsa-mir-4514, hsa-mir-4466, hsa-mir-548as, hsa-mir-9-2, hsa-mir-6724-3, hsa-mir-3155a, hsa-mir-1302-2, hsa-mir-563, hsa-mir-12129, hsa-mir-3665, hsa-mir-9903, hsa-mir-3188, hsa-mir-21, hsa-mir-8078, hsa-mir-4785, hsa-mir-24-1, hsa-mir-6760, hsa-mir-3648-2, hsa-mir-4754, hsa-mir-6858, hsa-mir-4277, hsa-mir-4464, hsa-mir-10395, hsa-mir-3184, hsa-let-7f-2,
hsa-mir-9-3, hsa-mir-12121, hsa-mir-342, hsa-mir-1470, hsa-mir-4724, hsa-mir-4442, hsa-mir-1244-1, hsa-mir-5680, hsa-mir-4640, hsa-mir-3610, hsa-mir-200b, hsa-mir-454, hsa-mir-561, hsa-mir-6089-1, hsa-mir-3925, hsa-mir-3202-2, hsa-mir-424, hsa-mir-4714, hsa-mir-6073, hsa-mir-4645, hsa-mir-4309, hsa-mir-129-2, hsa-mir-6790, hsa-mir-3161, hsa-mir-5004,
hsa-mir-3926-1, hsa-mir-3166, hsa-mir-3921, hsa-mir-3154, hsa-mir-5187, hsa-mir-5186, hsa-mir-12122, hsa-mir-449b, hsa-mir-3159, hsa-mir-4764, hsa-mir-12114, hsa-mir-6529, hsa-mir-4522, hsa-mir-4501, hsa-mir-3678, hsa-mir-3195, hsa-mir-885, hsa-mir-3198-2, hsa-mir-7705, hsa-mir-1913, hsa-mir-3714, hsa-mir-4500, hsa-mir-7-3, hsa-mir-4660, hsa-mir-6129,
hsa-mir-3659, hsa-mir-12133, hsa-mir-4672, hsa-mir-548ak, hsa-mir-4479, hsa-mir-4446, hsa-mir-4641, hsa-mir-1231, hsa-mir-3199-1, hsa-mir-1538, hsa-mir-639, hsa-mir-4680, hsa-mir-593, hsa-mir-938, hsa-mir-4756, hsa-mir-1184-2, hsa-mir-1250, hsa-mir-663a, hsa-mir-3178, hsa-mir-612, hsa-mir-6835, hsa-mir-548bb, hsa-mir-190a, hsa-mir-10401, hsa-mir-12136,
hsa-mir-7155, hsa-mir-1207, hsa-mir-1199, hsa-mir-12128, hsa-mir-3180-5, hsa-mir-1285-2, hsa-mir-6724-2, hsa-mir-605, hsa-mir-633, hsa-mir-12130, hsa-mir-7156, hsa-mir-606, hsa-mir-378i, hsa-mir-12115, hsa-mir-146b, hsa-mir-1284, hsa-mir-6505, hsa-mir-1206, hsa-mir-8072, hsa-mir-6859-2, hsa-mir-1469, hsa-mir-4634, hsa-mir-10400, hsa-mir-125b-1, hsa-mir-4472-1,
hsa-mir-3163, hsa-mir-5002, hsa-mir-651, hsa-mir-5093, hsa-mir-4256, hsa-mir-8089, hsa-mir-4678, hsa-mir-26a-1, hsa-mir-8057, hsa-mir-449c, hsa-mir-618, hsa-mir-10397, hsa-mir-3183, hsa-mir-548h-3, hsa-mir-3085, hsa-mir-6083, hsa-mir-320b-1, hsa-mir-6090, hsa-mir-4488, hsa-mir-4683, hsa-mir-6792, hsa-mir-449a, hsa-mir-5682, hsa-mir-5707, hsa-mir-1302-3,
hsa-mir-4745, hsa-mir-4690, hsa-mir-6081, hsa-mir-11401, hsa-mir-3909

Level 2: binding at a promoter supported by high-throughput data (632):
hsa-let-7a-1, hsa-let-7d, hsa-let-7f-1, hsa-let-7g, hsa-let-7i, hsa-mir-103a-1, hsa-mir-103a-2, hsa-mir-106b, hsa-mir-107, hsa-mir-10b, hsa-mir-1178, hsa-mir-1180, hsa-mir-1181, hsa-mir-1182, hsa-mir-1204, hsa-mir-1226, hsa-mir-1227, hsa-mir-1229, hsa-mir-1233-1, hsa-mir-1233-2, hsa-mir-1236, hsa-mir-1237, hsa-mir-1238, hsa-mir-1248, hsa-mir-1253,
hsa-mir-1254-1, hsa-mir-1255a, hsa-mir-1255b-2, hsa-mir-1256, hsa-mir-1258, hsa-mir-126, hsa-mir-1266, hsa-mir-1268b, hsa-mir-1271, hsa-mir-1273c, hsa-mir-1273d, hsa-mir-1273f, hsa-mir-1273g, hsa-mir-1276, hsa-mir-1278, hsa-mir-128-1, hsa-mir-1281, hsa-mir-1285-1, hsa-mir-1286, hsa-mir-1287, hsa-mir-1288, hsa-mir-1289-1, hsa-mir-1291, hsa-mir-1292, hsa-mir-1293,
hsa-mir-1296, hsa-mir-1301, hsa-mir-1302-11, hsa-mir-1302-4, hsa-mir-1304, hsa-mir-1306, hsa-mir-1307, hsa-mir-130b, hsa-mir-1322, hsa-mir-1343, hsa-mir-140, hsa-mir-141, hsa-mir-146a, hsa-mir-148b, hsa-mir-151a, hsa-mir-153-2, hsa-mir-1537, hsa-mir-1539, hsa-mir-15a, hsa-mir-15b, hsa-mir-16-1, hsa-mir-16-2, hsa-mir-17, hsa-mir-182, hsa-mir-1825,
hsa-mir-183, hsa-mir-185, hsa-mir-186, hsa-mir-18a, hsa-mir-1908, hsa-mir-1909, hsa-mir-191, hsa-mir-1910, hsa-mir-1914, hsa-mir-192, hsa-mir-193a, hsa-mir-194-2, hsa-mir-196a-1, hsa-mir-19a, hsa-mir-19b-1, hsa-mir-200c, hsa-mir-208b, hsa-mir-20a, hsa-mir-210, hsa-mir-2116, hsa-mir-218-2, hsa-mir-2277, hsa-mir-2278, hsa-mir-23a, hsa-mir-24-2,
hsa-mir-2467, hsa-mir-25, hsa-mir-26b, hsa-mir-27a, hsa-mir-2861, hsa-mir-2909, hsa-mir-29b-2, hsa-mir-29c, hsa-mir-301b, hsa-mir-3064, hsa-mir-30c-1, hsa-mir-30e, hsa-mir-31, hsa-mir-3115, hsa-mir-3116-1, hsa-mir-3120, hsa-mir-3121, hsa-mir-3128, hsa-mir-3130-2, hsa-mir-3131, hsa-mir-3133, hsa-mir-3135a, hsa-mir-3136, hsa-mir-3137, hsa-mir-3138,
hsa-mir-3140, hsa-mir-3142, hsa-mir-3144, hsa-mir-3146, hsa-mir-3150a, hsa-mir-3151, hsa-mir-3153, hsa-mir-3157, hsa-mir-3158-1, hsa-mir-3160-1, hsa-mir-3162, hsa-mir-3165, hsa-mir-3170, hsa-mir-3171, hsa-mir-3173, hsa-mir-3176, hsa-mir-3177, hsa-mir-3179-1, hsa-mir-3179-4, hsa-mir-3181, hsa-mir-3191, hsa-mir-3192, hsa-mir-3193, hsa-mir-3198-1, hsa-mir-3199-2,
hsa-mir-32, hsa-mir-320a, hsa-mir-320b-2, hsa-mir-326, hsa-mir-339, hsa-mir-33a, hsa-mir-33b, hsa-mir-340, hsa-mir-345, hsa-mir-3605, hsa-mir-3607, hsa-mir-3609, hsa-mir-3611, hsa-mir-3613, hsa-mir-3614, hsa-mir-3615, hsa-mir-3616, hsa-mir-3618, hsa-mir-3620, hsa-mir-3646, hsa-mir-3651, hsa-mir-3652, hsa-mir-3653, hsa-mir-3654, hsa-mir-3655,
hsa-mir-3656, hsa-mir-3657, hsa-mir-3658, hsa-mir-365b, hsa-mir-3662, hsa-mir-3677, hsa-mir-3680-1, hsa-mir-3680-2, hsa-mir-3688-2, hsa-mir-3691, hsa-mir-3692, hsa-mir-378a, hsa-mir-378d-2, hsa-mir-378e, hsa-mir-378g, hsa-mir-378j, hsa-mir-3912, hsa-mir-3916, hsa-mir-3935, hsa-mir-3936, hsa-mir-3938, hsa-mir-3939, hsa-mir-3940, hsa-mir-3941, hsa-mir-3942,
hsa-mir-3944, hsa-mir-3960, hsa-mir-3973, hsa-mir-3975, hsa-mir-423, hsa-mir-425, hsa-mir-4257, hsa-mir-4258, hsa-mir-4263, hsa-mir-4274, hsa-mir-4281, hsa-mir-4292, hsa-mir-4295, hsa-mir-4296, hsa-mir-4301, hsa-mir-4306, hsa-mir-4308, hsa-mir-4315-1, hsa-mir-4315-2, hsa-mir-4320, hsa-mir-4326, hsa-mir-4422, hsa-mir-4424, hsa-mir-4427, hsa-mir-4428,
hsa-mir-4434, hsa-mir-4436b-1, hsa-mir-4438, hsa-mir-4439, hsa-mir-4440, hsa-mir-4441, hsa-mir-4444-1, hsa-mir-4448, hsa-mir-4449, hsa-mir-4453, hsa-mir-4458, hsa-mir-4467, hsa-mir-4469, hsa-mir-4470, hsa-mir-4482, hsa-mir-4485, hsa-mir-4489, hsa-mir-4496, hsa-mir-4498, hsa-mir-4499, hsa-mir-4503, hsa-mir-4504, hsa-mir-4506, hsa-mir-4511, hsa-mir-4512,
hsa-mir-4515, hsa-mir-4517, hsa-mir-4519, hsa-mir-4523, hsa-mir-4525, hsa-mir-4535, hsa-mir-4633, hsa-mir-4635, hsa-mir-4637, hsa-mir-4639, hsa-mir-4642, hsa-mir-4644, hsa-mir-4646, hsa-mir-4647, hsa-mir-4651, hsa-mir-4654, hsa-mir-4657, hsa-mir-4658, hsa-mir-4659a, hsa-mir-4663, hsa-mir-4664, hsa-mir-4666a, hsa-mir-4667, hsa-mir-4668, hsa-mir-4671,
hsa-mir-4676, hsa-mir-4677, hsa-mir-4681, hsa-mir-4684, hsa-mir-4685, hsa-mir-4687, hsa-mir-4688, hsa-mir-4691, hsa-mir-4696, hsa-mir-4699, hsa-mir-4700, hsa-mir-4706, hsa-mir-4707, hsa-mir-4709, hsa-mir-4720, hsa-mir-4721, hsa-mir-4722, hsa-mir-4723, hsa-mir-4725, hsa-mir-4727, hsa-mir-4729, hsa-mir-4730, hsa-mir-4733, hsa-mir-4738, hsa-mir-4741,
hsa-mir-4742, hsa-mir-4743, hsa-mir-4744, hsa-mir-4748, hsa-mir-4749, hsa-mir-4750, hsa-mir-4751, hsa-mir-4755, hsa-mir-4761, hsa-mir-4762, hsa-mir-4765, hsa-mir-4766, hsa-mir-4769, hsa-mir-4771-2, hsa-mir-4774, hsa-mir-4775, hsa-mir-4777, hsa-mir-4779, hsa-mir-4781, hsa-mir-4782, hsa-mir-4784, hsa-mir-4786, hsa-mir-4787, hsa-mir-4793, hsa-mir-4795,
hsa-mir-4798, hsa-mir-4799, hsa-mir-4800, hsa-mir-4802, hsa-mir-4804, hsa-mir-483, hsa-mir-484, hsa-mir-486-1, hsa-mir-491, hsa-mir-4999, hsa-mir-499a, hsa-mir-5000, hsa-mir-5001, hsa-mir-5006, hsa-mir-5008, hsa-mir-5009, hsa-mir-5010, hsa-mir-5047, hsa-mir-5088, hsa-mir-5089, hsa-mir-5090, hsa-mir-5091, hsa-mir-5092, hsa-mir-5094, hsa-mir-5095,
hsa-mir-5096, hsa-mir-5193, hsa-mir-544b, hsa-mir-548a-3, hsa-mir-548ac, hsa-mir-548al, hsa-mir-548am, hsa-mir-548ar, hsa-mir-548at, hsa-mir-548au, hsa-mir-548aw, hsa-mir-548b, hsa-mir-548d-1, hsa-mir-548e, hsa-mir-548j, hsa-mir-548k, hsa-mir-548l, hsa-mir-548o-2, hsa-mir-548s, hsa-mir-548u, hsa-mir-550a-1, hsa-mir-550a-2, hsa-mir-550a-3, hsa-mir-553, hsa-mir-554,
hsa-mir-555, hsa-mir-556, hsa-mir-5572, hsa-mir-558, hsa-mir-5581, hsa-mir-5582, hsa-mir-5584, hsa-mir-5585, hsa-mir-5587, hsa-mir-5588, hsa-mir-559, hsa-mir-562, hsa-mir-564, hsa-mir-567, hsa-mir-5687, hsa-mir-5690, hsa-mir-5697, hsa-mir-5699, hsa-mir-5706, hsa-mir-576, hsa-mir-578, hsa-mir-579, hsa-mir-580, hsa-mir-583, hsa-mir-584,
hsa-mir-585, hsa-mir-586, hsa-mir-588, hsa-mir-589, hsa-mir-590, hsa-mir-591, hsa-mir-595, hsa-mir-597, hsa-mir-600, hsa-mir-601, hsa-mir-603, hsa-mir-607, hsa-mir-6070, hsa-mir-6075, hsa-mir-6079, hsa-mir-6084, hsa-mir-609, hsa-mir-611, hsa-mir-6124, hsa-mir-6125, hsa-mir-6132, hsa-mir-616, hsa-mir-619, hsa-mir-620, hsa-mir-621,
hsa-mir-623, hsa-mir-624, hsa-mir-625, hsa-mir-626, hsa-mir-627, hsa-mir-628, hsa-mir-630, hsa-mir-632, hsa-mir-635, hsa-mir-636, hsa-mir-638, hsa-mir-641, hsa-mir-643, hsa-mir-644a, hsa-mir-647, hsa-mir-6501, hsa-mir-6506, hsa-mir-6508, hsa-mir-6509, hsa-mir-6511a-1, hsa-mir-6511b-1, hsa-mir-6511b-2, hsa-mir-6512, hsa-mir-6513, hsa-mir-6514,
hsa-mir-6515, hsa-mir-6516, hsa-mir-658, hsa-mir-659, hsa-mir-664a, hsa-mir-664b, hsa-mir-671, hsa-mir-6717, hsa-mir-6719, hsa-mir-6727, hsa-mir-6728, hsa-mir-6729, hsa-mir-6731, hsa-mir-6732, hsa-mir-6733, hsa-mir-6734, hsa-mir-6735, hsa-mir-6736, hsa-mir-6737, hsa-mir-6739, hsa-mir-6740, hsa-mir-6741, hsa-mir-6743, hsa-mir-6745, hsa-mir-6747,
hsa-mir-6748, hsa-mir-6749, hsa-mir-6750, hsa-mir-6751, hsa-mir-6752, hsa-mir-6753, hsa-mir-6754, hsa-mir-6755, hsa-mir-6758, hsa-mir-6759, hsa-mir-6761, hsa-mir-6762, hsa-mir-6766, hsa-mir-6768, hsa-mir-6769a, hsa-mir-6770-1, hsa-mir-6770-3, hsa-mir-6772, hsa-mir-6773, hsa-mir-6775, hsa-mir-6776, hsa-mir-6777, hsa-mir-6778, hsa-mir-6780a, hsa-mir-6780b,
hsa-mir-6781, hsa-mir-6783, hsa-mir-6784, hsa-mir-6785, hsa-mir-6786, hsa-mir-6787, hsa-mir-6789, hsa-mir-6793, hsa-mir-6797, hsa-mir-6800, hsa-mir-6801, hsa-mir-6802, hsa-mir-6803, hsa-mir-6804, hsa-mir-6805, hsa-mir-6806, hsa-mir-6807, hsa-mir-6808, hsa-mir-6809, hsa-mir-6810, hsa-mir-6812, hsa-mir-6816, hsa-mir-6817, hsa-mir-6818, hsa-mir-6819,
hsa-mir-6821, hsa-mir-6822, hsa-mir-6824, hsa-mir-6825, hsa-mir-6826, hsa-mir-6827, hsa-mir-6829, hsa-mir-6830, hsa-mir-6831, hsa-mir-6832, hsa-mir-6837, hsa-mir-6838, hsa-mir-6839, hsa-mir-6840, hsa-mir-6843, hsa-mir-6844, hsa-mir-6845, hsa-mir-6846, hsa-mir-6847, hsa-mir-6848, hsa-mir-6849, hsa-mir-6850, hsa-mir-6851, hsa-mir-6852, hsa-mir-6853,
hsa-mir-6854, hsa-mir-6855, hsa-mir-6856, hsa-mir-6857, hsa-mir-6859-1, hsa-mir-6859-3, hsa-mir-6860, hsa-mir-6861, hsa-mir-6862-1, hsa-mir-6862-2, hsa-mir-6864, hsa-mir-6865, hsa-mir-6866, hsa-mir-6868, hsa-mir-6869, hsa-mir-6870, hsa-mir-6871, hsa-mir-6874, hsa-mir-6875, hsa-mir-6876, hsa-mir-6877, hsa-mir-6878, hsa-mir-6879, hsa-mir-6882, hsa-mir-6884,
hsa-mir-6888, hsa-mir-6890, hsa-mir-6892, hsa-mir-6893, hsa-mir-6894, hsa-mir-6895, hsa-mir-7-1, hsa-mir-7106, hsa-mir-7107, hsa-mir-7109, hsa-mir-7110, hsa-mir-7111, hsa-mir-7113, hsa-mir-7114, hsa-mir-7150, hsa-mir-7161, hsa-mir-744, hsa-mir-760, hsa-mir-761, hsa-mir-762, hsa-mir-765, hsa-mir-769, hsa-mir-7704, hsa-mir-7706, hsa-mir-7843,
hsa-mir-7851, hsa-mir-7974, hsa-mir-7976, hsa-mir-8055, hsa-mir-8064, hsa-mir-8066, hsa-mir-8073, hsa-mir-8075, hsa-mir-8076, hsa-mir-8077, hsa-mir-8085, hsa-mir-8086, hsa-mir-877, hsa-mir-887, hsa-mir-921, hsa-mir-922, hsa-mir-92a-1, hsa-mir-92b, hsa-mir-93, hsa-mir-933, hsa-mir-937, hsa-mir-939, hsa-mir-940, hsa-mir-941-1, hsa-mir-941-2,
hsa-mir-941-3, hsa-mir-941-4, hsa-mir-941-5, hsa-mir-942, hsa-mir-943, hsa-mir-95, hsa-mir-96

Transcription factor: ZFX (zinc finger protein X-linked)
